Organism: Homo sapiens
Source: Enrichr library DisGeNET
Set type: genes associated with a disease
Resource: https://www.disgenet.org

Genes (28):
MYBPC3, SDHA, MYH7B, MIPEP, MYH7, COA6, SKI, HCN4, TPM1, KCNQ1, LDB3, MIB1, PKP2, SLC3A2, SDHAF1, NNT, LMNA, PLEKHM2, SDHD, TNNT2, ACTC1, MIB2, SCN5A, PRDM16, NONO,
DTNA, DNM2, TAFAZZIN

Set: Left ventricular noncompaction
